Organism: Gallus gallus
Source: miEAA, miRBase Seed family mature

microRNAs (1):
- gga-miR-1674

microRNA set: GGCUAUG
